# positive regulation of endocytic recycling

Organism: Homo sapiens
Source: Harmonizome dataset GO Biological Process Annotations 2025
Set type: biological process
Association: gene-biological process associations from curated gene annotations
Measurement: association by literature curation

Any process that activates or increases the frequency, rate or extent of endocytic recycling. (Gene Ontology, GO_2001137)

Genes (8):
ACTN2 AKAP5 EHD1 EHD2 EIPR1 PLA2G4E SORL1 ZDHHC2

Link: http://amigo.geneontology.org/amigo/term/GO:2001137
